CREBZF (CREB/ATF bZIP transcription factor)
Homo sapiens, ChEA3 tissue library, ovary

Content: genes co-expressed with the factor in samples of this tissue

Co-expressed genes (300):
PICALM ELOCP19 SRSF2 MAT2A RP11-326C3.16 GOPC OGT RPL23AP64 LRPPRC PTPN11 SRSF1 RP11-537E18.1 RP11-235E17.5 DDX17 RP11-110I1.5 RP3-468K18.6 SLC16A1 PDCD6IP ICE1 RP5-1142J19.2 GRSF1 H2AZ2 BTAF1 STT3B BTBD1
RP11-141C7.5 HNRNPH1 TM9SF3 RP11-390G14.1 CORT AC024937.6 PI4K2B G3BP1 HNRNPU CUL5 SUPT16H AHCTF1 MOB1B FAM149B1 SUZ12 ZNF263 CTAGE7P CERS6 PRKDC RP11-529F4.1 RBM27 SRSF5 ATAD2 TFDP1 CNOT6
RP4-800G7.3 SEPTIN10 POGLUT3 EIF1AX SLC25A36 FERP1 LRRC58 SUMO2P19 DHX15 UBE2FP3 RP11-511H9.3 EID1 RP11-454L9.2 SGPP1 HMGN1P15 FBXO9 PPP1CC STARD7 AFG3L2 UBE2Q1 TMEM123 RP11-29H23.7 DLAT ADIPOR2 CMTR2
MTX3 RAD21 TASOR2 OXSR1 TATDN2 USP7 TENT4A USP1 NAA50 PFN1P6 NIPA2 PANK3 FAM120A MICU3 NR2C2 SNRPGP15 FAR1 RP11-382D8.3 RP1-290F12.3 CYCSP10 RP11-777B9.5 SYNCRIP DYNC1LI2 ERLIN2 PTPN1
DESI2 HCG9P5 ZNF664 WDR45B CHML AC005363.9 ATP2A2 PABIR1 CTD-2012J19.2 STRN ADPGK RP11-163E9.1 CUL4A RBM12B PFN1P4 DUT DDHD2 ZFP62 FUBP3 GTF2A1 PAFAH1B1 CTA-246H3.11 NUDT21 MT-CO3 RP11-777F6.3
KHSRP MT1E COX6B1P5 RP11-452J6.2 ASAP1 FKTN CPOX GFM1 GEMIN5 CEP295 HELLS EIF4A3 PPP3R1 PDS5A GTF3C4 TLCD4-RWDD3 TMEM185B INO80 RAVER2 RP11-458F8.1 FAM27B DSTNP1 RP11-708J19.3 RP11-242D8.3 LMBR1
PAK2 XPO1 SRSF9 PRPS1P2 OGA HNRNPAB RP11-667M19.1 CTA-276O3.4 COQ2 MINPP1 NSA2 WRNIP1 CCNL2 UBE3A SERBP1 HMGN1P8 EIF3J RP11-814E24.3 EMB MSH2 PHB1P9 ACTR2 CAB39 PIGHP1 PYGL
CHUK MTMR10 FIGNL1 RANBP6 MTPN DENND6A PRRC2A PCNA NR2C1 CHTF8 ACADVL SFPQ RP11-49K24.5 TTC14 RP5-882O7.1 SEPTIN11 SLC35G1 MAN2A1 ADO NUP153 FAM20B C6orf120 CYP2U1 SF3B1 MTDH
SRRM2 SNRNP48 IPO7 RP11-496H1.1 YWHAH CNOT1 CASD1 RAB14 CARNMT1 UBE2G1 AC107081.1 RP11-835E18.4 UBE3C KTN1 FERMT2 TCERG1 PM20D2 RP11-479O9.3 UNG AKR7A2P1 TFAM HHEX RAD23B ABCB10 OPA1
CANX FAM168B ANO6 PKN2 PPAT PPP4R3A CTNNAL1 RP11-521C10.1 SCML2P2 SMYD2 VCL METTL23 CMTM4 DUSP5P1 DDX42 KHDRBS1 CTD-2010I16.1 CIAO1 TMEM245 FXR2 C5orf24 AL590762.10 GXYLT1 PGRMC2 UBE2E1
MSL2 EFR3A MARVELD1 RP11-460N20.4 CSH1 AC016753.1 GSPT1 LRP11 HNRNPDL RP11-299J3.6 NEMP1 PPP2CA KPNB1 CDC7 ZNF29P RALBP1 REV1 MOSMO CHAMP1 AQR SLC25A3 GTF2IP23 GLYATL1P2 TMEM181 EXT1
RP4-682C21.2 DNAJC5G RP11-142C4.4 MT-ND3 YWHAG PABPC1 SNX5 MCM4 UBE2K PFN4 RP4-717I23.2 ZC3H11A RP11-40C6.2 CELF1 SNRPGP14 RP11-478C6.6 MTND1P23 SEPTIN14P2 SPTAN1 RP11-174N3.4 DDIAS CAVIN1 FAM199X ARHGAP11A IGLV5-52
